positive regulation of heme biosynthetic process
Homo sapiens, Gene Ontology annotations

Any process that activates or increases the frequency, rate or extent of the chemical reactions and pathways resulting in the formation of heme.

Identifier: GO:0070455
Synonyms: positive regulation of haem biosynthetic process; positive regulation of heme anabolism; positive regulation of heme biosynthesis; positive regulation of heme formation; positive regulation of heme synthesis; up regulation of heme biosynthetic process
Parent terms: is a regulation of heme biosynthetic process; is a positive regulation of tetrapyrrole biosynthetic process
Regulates: positively regulates heme biosynthetic process
Aspect: biological process
Evidence codes: IEA electronic annotation; IMP mutant phenotype; ISS sequence or structural similarity

Genes annotated directly (4):
- ABCB10 (ATP binding cassette subfamily B member 10): involved in, ISS
- ABCB7 (ATP binding cassette subfamily B member 7): involved in, IMP PMID:30765471; ISS; IEA
- MIMS2 (mitochondrial inner membrane structural 2): involved in, ISS; IEA
- SLC6A9 (solute carrier family 6 member 9): involved in, ISS (part of erythrocyte development; occurs in erythroid progenitor cell; part of positive regulation of hemoglobin biosynthetic process); IEA
